Organism: Homo sapiens
Source: Probes & Drugs

Targets (12):
- ADRA1B (adrenoceptor alpha 1B): biochemical pActivity 5.48
- ADRA2C (adrenoceptor alpha 2C): biochemical pActivity 6.96
- ADRA2A (adrenoceptor alpha 2A): biochemical pActivity 6.96
- CHRM4 (cholinergic receptor muscarinic 4): biochemical pActivity 5.31
- CHRM3 (cholinergic receptor muscarinic 3): biochemical pActivity 5.31
- ADRA1A (adrenoceptor alpha 1A): biochemical pActivity 5.48
- SLC6A2 (solute carrier family 6 member 2): biochemical pActivity 6.6
- ADRA1D (adrenoceptor alpha 1D): biochemical pActivity 5.48
- CHRM2 (cholinergic receptor muscarinic 2): biochemical pActivity 5.31
- CHRM1 (cholinergic receptor muscarinic 1): biochemical pActivity 5.31
- CHRM5 (cholinergic receptor muscarinic 5): biochemical pActivity 5.31
- ADRA2B (adrenoceptor alpha 2B): biochemical pActivity 6.96

Compound: Ethyl-indol-1-yl-pyridin-4-yl-amine
